# GOBP_REGULATION_OF_ANTIMICROBIAL_PEPTIDE_PRODUCTION

Organism: Homo sapiens
Source: MSigDB 2026.2.Hs, GO biological process

regulation of antimicrobial peptide production

Members (5):
- IL17A (interleukin 17A)
- IL17F (interleukin 17F)
- KLK3 (kallikrein related peptidase 3)
- PGC (progastricsin)
- SPINK5 (serine peptidase inhibitor Kazal type 5)

Exact source: GO:0002784
